KIF13A (Homo sapiens): relations recorded in MSigDB transcription factor motif sets

KIF13A has its expression controlled by AR; ATP12A; FOXA1; IRF7; MAZ; MEF2A; NF1; NR3C1; PITX2; POU2F1; TCF3; VDR; ZEB1.